Set: PMC5189935-pmed.1002201.s013.xlsx-HR HER2- Deletion-17Q12 1 ERBB2
Species: Homo sapiens
Database: Enrichr library Rummagene kinases
Study: PMC5189935
Set type: gene sets mined from supplementary tables of open-access papers
Resource: https://rummagene.com/

Genes (512):
AARSD1, AATF, ABCC3, ABHD15, ABI3, ACACA, ACBD4, ACLY, ACSF2, ADAM11, ADAP2, AKAP1, ALDOC, ANKFN1, ANKRD13B, ANKRD40, ANKRD40CL, AOC2, AOC3, AP2B1, APPBP2, ARHGAP23, ARHGAP27, ARL4D, ARL5C,
ASB16, ASIC2, ATAD5, ATP5MC1, ATP6V0A1, ATXN7L3, B4GALNT2, BCAS3, BECN1, BLMH, BLTP2, BRCA1, BRIP1, C1QL1, CA10, CA4, CACNA1G, CACNB1, CALCOCO2, CASC3, CAVIN1, CBX1, CCDC43, CCL1, CCL11,
CCL13, CCL15, CCL18, CCL2, CCL23, CCL3, CCL3L1, CCL3L3, CCL4, CCL4L1, CCL4L2, CCL5, CCL7, CCL8, CCR10, CCR7, CCT6B, CD300LG, CDC27, CDC6, CDK12, CDK5R1, CDK5RAP3, CFAP97D1, CHAD,
CHCT1, CISD3, CLTC, CNP, CNTD1, CNTNAP1, COA3, COASY, COIL, COL1A1, COPRS, COPZ2, CORO6, COX11, CPD, CRHR1, CRLF3, CRYBA1, CSF3, CUEDC1, CWC25, DCAKD, DDX52, DGKE, DHRS11,
DHRS13, DHX40, DHX58, DHX8, DLX3, DLX4, DNAAF19, DNAJC7, DUSP14, DUSP3, DYNLL2, EFCAB3, EFCAB5, EFTUD2, EIF1, EME1, EPN3, EPOP, EPX, ERAL1, ERBB2, ETV4, EVI2A, EVI2B, EZH1,
FAM117A, FAM171A2, FAM222B, FBXL20, FBXO47, FKBP10, FLOT2, FMNL1, FNDC8, FOXN1, FZD2, G6PC1, G6PC3, GAS2L2, GAST, GDPD1, GFAP, GGNBP2, GHDC, GIP, GIT1, GJC1, GJD3, GNGT2, GOSR1,
GOSR2, GPATCH8, GPR179, GRB7, GRN, GSDMA, HAP1, HCRT, HDAC5, HEATR6, HEATR9, HEXIM1, HEXIM2, HIGD1B, HLF, HNF1B, HOXB1, HOXB13, HOXB2, HOXB3, HOXB4, HOXB5, HOXB6, HOXB7, HOXB8,
HOXB9, HROB, HSD17B1, HSF5, HSPB9, IFI35, IFT20, IGF2BP1, IGFBP4, IKZF3, INTS2, ITGA2B, ITGA3, ITGB3, JUP, KANSL1, KAT2A, KAT7, KCNH4, KIF18B, KIF2B, KLHL10, KLHL11, KPNB1, KRT10,
KRT12, KRT13, KRT14, KRT15, KRT16, KRT17, KRT19, KRT20, KRT222, KRT23, KRT24, KRT25, KRT26, KRT27, KRT28, KRT32, KRT33A, KRT35, KRT36, KRT39, KRT40, KRT9, KRTAP1-1, KRTAP1-3, KRTAP1-4,
KRTAP1-5, KRTAP16-1, KRTAP17-1, KRTAP2-1, KRTAP2-2, KRTAP2-3, KRTAP2-4, KRTAP3-1, KRTAP3-3, KRTAP4-1, KRTAP4-11, KRTAP4-12, KRTAP4-3, KRTAP4-5, KRTAP4-6, KRTAP4-7, KRTAP9-2, KRTAP9-3, KRTAP9-4, KRTAP9-6, KRTAP9-7, KRTAP9-8, KRTAP9-9, KSR1, LASP1,
LGALS9, LGALS9B, LGALS9C, LHX1, LIG3, LINC02210-CRHR1, LPO, LRRC37A, LRRC37A2, LRRC37A3, LRRC37B, LRRC3C, LRRC46, LRRC59, LSM12, LUC7L3, LYRM9, LYZL6, MAP3K14, MAPT, MBTD1, MED1, MED13, MED24, MEIOC,
MEOX1, MIEN1, MKS1, MLLT6, MLX, MMD, MMP28, MPO, MPP2, MPP3, MRM1, MRPL10, MRPL27, MRPL45, MRPS23, MSI2, MSL1, MTMR4, MYCBPAP, MYL4, MYO18A, MYO19, MYO1D, NAGLU, NAGS,
NBR1, NEK8, NEUROD2, NF1, NFE2L1, NGFR, NKIRAS2, NLE1, NLK, NME1, NME1-NME2, NME2, NME2P1, NMT1, NOG, NOS2, NPEPPS, NR1D1, NSF, NSRP1, NT5C3B, NUFIP2, NXPH3, ODAD4, OMG,
OR4D1, OR4D2, ORMDL3, OSBPL7, P3H4, PCGF2, PCTP, PDK2, PEX12, PGAP3, PHB1, PHF12, PHOSPHO1, PIGS, PIGW, PIP4K2B, PIPOX, PLCD3, PLEKHH3, PLEKHM1, PLXDC1, PNMT, PNPO, POLDIP2, PPM1D,
PPM1E, PPP1R1B, PPP1R9B, PPY, PROCA1, PRR11, PRR15L, PSMB3, PSMC3IP, PSMD11, PSMD3, PSME3, PTGES3L-AARSD1, PTRH2, PYY, PYY3, RAB11FIP4, RAB34, RAB5C, RAD51C, RAD51D, RAMP2, RAPGEFL1, RARA, RASL10B,
RDM1, RETREG3, RFFL, RHBDL3, RHOT1, RND2, RNF135, RNF43, RNFT1, RPL19, RPL23, RPL23A, RPL27, RPRML, RPS6KB1, RSAD1, RSKR, RUNDC1, RUNDC3A, SAMD14, SARM1, SCPEP1, SCRN2, SDF2, SEBOX,
SEPTIN4, SEZ6, SGCA, SKA2, SKAP1, SLC13A2, SLC25A39, SLC35B1, SLC35G3, SLC35G4, SLC35G5, SLC35G6, SLC46A1, SLC4A1, SLC6A4, SLFN11, SLFN12, SLFN12L, SLFN13, SLFN14, SLFN5, SMARCE1, SMG8, SNF8, SNX11,
SOCS7, SOST, SP2, SP6, SPACA3, SPAG5, SPAG9, SPATA20, SPATA32, SPOP, SPPL2C, SRCIN1, SRSF1, SSH2, STAC2, STARD3, STAT3, STAT5A, STAT5B, STXBP4, SUPT4H1, SUPT6H, SUZ12, SYNRG, TAC4,
TADA2A, TAF15, TAOK1, TBKBP1, TBX2, TBX21, TBX4, TCAP, TEFM, TEX14, THRA, TLCD1, TMEM100, TMEM101, TMEM106A, TMEM132E, TMEM92, TMEM97, TMEM98, TMIGD1, TMUB2, TNFAIP1, TNS4, TOB1, TOM1L1,
TOP2A, TP53I13, TRAF4, TRIM25, TRIM37, TSPOAP1, TTLL6, TUBD1, TUBG1, TUBG2, UBE2Z, UBTF, UNC119, UNC45B, USP32, USP6, UTP18, UTP6, VAT1, VEZF1, VMA12, VMP1, VPS25, VTN, WFIKKN2,
WIPF2, WNK4, WNT3, WNT9B, XYLT2, YPEL2, ZNF207, ZNF385C, ZNF652, ZNF830, ZNHIT3, ZPBP2
